Organism: Bos taurus
Source: Gene Ontology annotations
Aspect: biological process
Evidence codes: IEA electronic annotation

Genes annotated directly (1):
- CALB1 (calbindin 1): involved in, IEA

GO term: metanephric connecting tubule development
The process whose specific outcome is the progression of the metanephric connecting tubule over time, from its formation to the mature structure. The metanephric connecting tubule is a tubular segment of the metanephric nephron; it connects the distal convoluted tubule to the collecting duct in the metanephros.
Identifier: GO:0072286
Synonyms: metanephric connecting duct development
Parent terms: is a connecting tubule development; is a metanephric nephron tubule development
